Organism: Saccharomyces cerevisiae S288C
Source: Alliance of Genome Resources disease annotations
Evidence codes: IEA electronic annotation

Associated genes (1):
- NUP85 (Nup85p): implicated via orthology, IEA based on NUP85 (Hsa)

Disease: nephrotic syndrome type 17
A familial nephrotic syndrome that has material basis in by homozygous or compound heterozygous mutation in the NUP85 gene on chromosome 17q25.
Identifier: DOID:0080392
Synonyms: NPHS17; NUP85-RELATED CONDITION
Parent terms: is a autosomal recessive disease; is a familial nephrotic syndrome
